Cytosolic cysteine-gca transfer rnas (TRNA-C-CYS-GCA)
Drosophila melanogaster, FlyBase gene groups

Identifier: FBgg0000423
Parent terms: subgroup of Cytosolic cysteine transfer rnas (TRNA-C-CYS)

Members (7):
- tRNA:Cys-GCA-1-2 (transfer RNA:Cysteine-GCA 1-2)
- tRNA:Cys-GCA-1-4 (transfer RNA:Cysteine-GCA 1-4)
- tRNA:Cys-GCA-4-1 (transfer RNA:Cysteine-GCA 4-1)
- tRNA:Cys-GCA-3-1 (transfer RNA:Cysteine-GCA 3-1)
- tRNA:Cys-GCA-1-1 (transfer RNA:Cysteine-GCA 1-1)
- tRNA:Cys-GCA-2-1 (transfer RNA:Cysteine-GCA 2-1)
- tRNA:Cys-GCA-1-3 (transfer RNA:Cysteine-GCA 1-3)
